positive regulation of cell fate determination
Bos taurus, Gene Ontology annotations

Any process that activates or increases the frequency, rate or extent of cell fate determination.

Identifier: GO:1905935
Synonyms: up regulation of cell fate determination; up-regulation of cell fate determination; upregulation of cell fate determination
Parent terms: is a positive regulation of cellular process; is a positive regulation of developmental process; is a regulation of cell fate determination
Regulates: positively regulates cell fate determination
Aspect: biological process
Evidence codes: NAS non-traceable author statement

Complexes and other annotated entities (1):
- Tenascin-X complex: involved in, NAS PMID:25793578
